adult hypophosphatasia
Danio rerio, Alliance of Genome Resources disease annotations

A hypophosphatasia that has material basis in a heterozygous or compound heterozygous mutation of the ALPL gene on chromosome 1p36.12.

Identifier: DOID:0110913
Synonyms: mild hypophosphatasia
Parent terms: is a hypophosphatasia
Evidence codes: IEA electronic annotation

Associated genes (1):
- alpl (alkaline phosphatase, biomineralization associated): implicated via orthology, IEA based on ALPL (Hsa), Alpl (Mmu)
